Organism: Homo sapiens
Source: Harmonizome dataset InterPro Predicted Protein Domain Annotations
Set type: protein domain
Association: protein-protein domain associations by sequence similarity to domain signatures
Measurement: association by computational motif search

Genes (12):
- GNG10 (G protein subunit gamma 10)
- GNG11 (G protein subunit gamma 11)
- GNG12 (G protein subunit gamma 12)
- GNG13 (G protein subunit gamma 13)
- GNG2 (G protein subunit gamma 2)
- GNG3 (G protein subunit gamma 3)
- GNG4 (G protein subunit gamma 4)
- GNG5 (G protein subunit gamma 5)
- GNG7 (G protein subunit gamma 7)
- GNG8 (G protein subunit gamma 8)
- GNGT1 (G protein subunit gamma transducin 1)
- GNGT2 (G protein subunit gamma transducin 2)

Set: G-protein, gamma subunit
Link: https://www.ebi.ac.uk/interpro/entry/IPR001770
